Organism: Danio rerio
Source: FishEnrichr library GO Biological Process GeneRIF
Set type: genes linked to the term through PubMed papers that mention both

Genes (17):
spi1b, cisha, stat5a, cxcl12a, kmt2a, ptenb, stat3, jak2a, foxo3b, gata4, cebpa, gata1a, socs1a, runx1, bmi1a, eaf1, ptpn9a

Gene list: negative regulation of hemopoiesis (GO:1903707)
